# intellectual developmental disorder, X-linked, syndromic 34

Organism: Homo sapiens
Source: GenCC gene-disease validity submissions

Genes (1):
- NONO (non-POU domain containing octamer binding): strong (x-linked, Labcorp Genetics (formerly Invitae)) PMID:23267082 PMID:26571461; supportive (x-linked, Orphanet) PMID:26571461; strong (x-linked, G2P) PMID:26571461 PMID:27329731; strong (x-linked, PanelApp Australia) PMID:26571461 PMID:27329731

Identifier: MONDO:0010501
